Organism: Xenopus tropicalis
Source: Gene Ontology annotations
Aspect: biological process
Evidence codes: IBA biological aspect of ancestor; IEA electronic annotation; ISS sequence or structural similarity

Genes annotated directly (1):
- abcb8 (ATP binding cassette subfamily B member 8): acts upstream of or within, ISS

Genes annotated directly: acts upstream of or within, IEA | involved in, IBA (16):
- abcc9 (ATP binding cassette subfamily C member 9)
- kcnk1 (potassium channel, two pore domain subfamily K, member 1)
- kcnk10 (potassium channel, two pore domain subfamily K, member 10)
- kcnk12 (potassium channel, two pore domain subfamily K, member 12)
- kcnk15 (potassium channel, two pore domain subfamily K, member 15)
- kcnk16 (potassium channel, two pore domain subfamily K, member 16)
- kcnk18 (potassium channel, two pore domain subfamily K, member 18)
- kcnk2 (potassium channel, two pore domain subfamily K, member 2)
- kcnk3 (potassium channel, two pore domain subfamily K, member 3)
- kcnk4 (potassium channel, two pore domain subfamily K, member 4)
- kcnk5 (potassium channel, two pore domain subfamily K, member 5)
- kcnk6 (potassium channel, two pore domain subfamily K, member 6)
- kcnk7 (potassium channel, two pore domain subfamily K, member 7)
- tmem38a (transmembrane protein 38A)
- tmem38b (transmembrane protein 38B)
- XB5727110 (potassium two pore domain channel subfamily K member 16)

Genes annotated directly: acts upstream of or within, IEA (9):
abcc8, kcnj11, kcnj8, kcnk13, kcnk9, lrrc38, lrrc52, lrtm2, slc9d1

Genes annotated directly: involved in, IBA (75):
slc12a3, kcnn1, kcnq1, kcnq2, LOC100494007, kcna5, kcns2, kcnd2, slc9a4, kcnq4, kcnma1, slc9a2, LOC100492908, kcna2, kcng4, rhbdf1, kcnh3, kcnc4, kcns1, kcnd1, LOC100498108, kcnh1, slc12a3l, kcna6, kcnn4,
kcnc1, kcng2, kcnc2, slc12a4, slc9a7, kcnv2, kcna7, kcnb2, slc12a2, kcnq5, slc9a6, slc12a8, slc9a9, kcnh5, pkd2l1, slc9a1, hcn4, kcnt2, kcng3, kcna10, kcng1, hcn1, kcnf1, kcna3, kcnh4,
kcnh7, slc12a9, LOC100497714, kcns3, LOC101731658, kcnh2, slc9a8, pkd2, kcnq3, LOC100492237, kcnn2, kcnb1, slc12a1, kcnv1, slc12a6, kcnh6, hcn2, slc9a3, kcna1, slc9a5, kcnt2l, kcna4, kcnt1, kcnn3, slc9a2l

Further genes annotated to more specific terms (28):
kcnj22, LOC100495085, atp1b3, atp4a, atp1a3, LOC100492899, kcnj14, kcnj13, atp1b1, atp12al, LOC100489771, atp4b, kcnd3, kcnj15, kcnj4, kcnj10, atp1b2, kcnj16, kcnj3, kcnj5, atp1a1, kcne1, LOC116410223, kcnj2, kcnj6,
kcnj1, atp1a2, kcnj12

GO term: potassium ion transmembrane transport
A process in which a potassium ion is transported from one side of a membrane to the other.
Identifier: GO:0071805
Synonyms: potassium ion membrane transport
Parent terms: is a potassium ion transport; is a monoatomic cation transmembrane transport
Child terms with annotated genes: potassium ion export across plasma membrane (2); potassium ion import across plasma membrane (29)
